# factor VII deficiency

Organism: Mus musculus
Source: Alliance of Genome Resources disease annotations
Evidence codes: IEA electronic annotation

A blood coagulation disease that is characterized by easy bleeding, has symptom epistaxis, bleeding of the gums, menorrhagia, and occasionally hemarthrosis, and has material basis in autosomal recessive inheritance of mutation in the F7 gene, which encodes coagulation factor VII, an important factor in the clotting cascade.

Associated genes (1):
- F7 (coagulation factor VII): implicated via orthology, IEA based on F7 (Hsa)

Identifier: DOID:2215
Synonyms: F7 deficiency; factor VII deficiencies; hypoproconvertinemia; stable deficiency
Parent terms: is a autosomal recessive disease; is a hemorrhagic disease; is a Inherited Blood Coagulation Disease; is a Coagulation Protein Disorders
